Disease: autosomal recessive pyridoxine-refractory sideroblastic anemia 2
Species: Xenopus laevis
Database: Alliance of Genome Resources disease annotations
Description: A sideroblastic anemia that is characterized by microcytic hypochromic anemia and iron overload, and has material basis in autosomal recessive inheritance of mutation in the SLC25A38 gene.
Identifier: DOID:0060065
Synonyms: autosomal recessive pyridoxine-refractory sideroblastic anaemia 2; pyridoxine-refractory autosomal recessive sideroblastic anaemia; pyridoxine-refractory autosomal recessive sideroblastic anemia; pyridoxine-refractory sideroblastic anemia 2; SIDBA2; SIDEROBLASTIC ANEMIA 2
Parent terms: is a autosomal recessive disease; is a sideroblastic anemia
Evidence codes: IEA electronic annotation

Associated genes (2):
- slc25a38.S (solute carrier family 25 member 38 S homeolog): implicated via orthology, IEA based on SLC25A38 (Hsa)
- slc25a38.L (solute carrier family 25 member 38 L homeolog): implicated via orthology, IEA based on SLC25A38 (Hsa)
